glucoselowering
Homo sapiens, Harmonizome dataset GeneRIF Biological Term Annotations

Set type: biological term
Association: gene-biological term associations from literature-supported statements describing functions of genes
Measurement: association by literature curation

Genes (7):
CRP, INS, TNNI3, PROX1, NOS1AP, RETN, GCG
